GO term: rRNA (guanosine-2'-O-ribose)-methyltransferase activity
Species: Macaca mulatta
Database: Gene Ontology annotations
Description: Catalysis of the reaction: S-adenosyl-L-methionine + rRNA = S-adenosyl-L-homocysteine + rRNA containing 2'-O-methylguanosine.
Identifier: GO:0070039
Synonyms: rRNA (guanosine-2'-O-)-methyltransferase activity
Parent terms: is a rRNA (guanine) methyltransferase activity; is a RNA 2'-O-methyltransferase activity
Aspect: molecular function
Evidence codes: IEA electronic annotation

Genes annotated directly (2):
- MRM3 (mitochondrial rRNA methyltransferase 3): enables, IEA
- MRM1 (mitochondrial rRNA methyltransferase 1): enables, IEA
